primary coenzyme Q10 deficiency 6
Homo sapiens, Rat Genome Database disease ontology annotations

A primary coenzyme Q10 deficiency that has material basis in an autosomal recessive mutation of the COQ6 gene on chromosome 14q24.3.

Identifier: DOID:0070243
Synonyms: COQ10D6; COQ6-RELATED CONDITION; familial steroid-resistant nephrotic syndrome with sensorineural deafness
Parent terms: is a coenzyme Q10 deficiency disease
Evidence codes: IAGP association of genotype and phenotype

Genes annotated directly (1):
- COQ6 (coenzyme Q6, monooxygenase): IAGP from ClinVar; IAGP from OMIM; IAGP from ClinVar PMID:25741868; 1 more
